Organism: Homo sapiens
Source: Probes & Drugs

Targets (4):
- RORC (RAR related orphan receptor C): biochemical pActivity 5.48
- EPHX1 (epoxide hydrolase 1): biochemical pActivity 6.33
- LEF: biochemical pActivity 5.4
- HIF1A (hypoxia inducible factor 1 subunit alpha): biochemical pActivity 4.1

Compound: DICYCLOHEXYLCARBODIIMIDE
